Body odor
Homo sapiens, Human Phenotype Ontology gene annotations

A perceived unpleasant smell given off by the body.

Identifier: HP:0500001
Synonyms: BO; Bromhidrosis; Bromidrosis; Osmidrosis
Parent terms: is a Constitutional symptom
Child terms with annotated genes: Fish odor (2); Sweaty foot-like odor (1)

Genes with this phenotype in their diseases (3):
- ACAT1 (acetyl-CoA acetyltransferase 1): Beta-ketothiolase deficiency (ORPHA:134, occasional)
- GPR101 (G protein-coupled receptor 101): Chromosome Xq26.3 Duplication Syndrome (OMIM:300942)
- SPINK5 (serine peptidase inhibitor Kazal type 5): Netherton syndrome (OMIM:256500, 1/1)

Further genes annotated to more specific terms (3):
DMGDH, FMO3, IVD
